frontotemporal dementia and/or amyotrophic lateral sclerosis 7
Rattus norvegicus, Rat Genome Database disease ontology annotations

A frontotemporal dementia and/or amyotrophic lateral sclerosis that has material basis in heterozygous mutation in CHMP2B on 3p11.2.

Identifier: DOID:0111227
Synonyms: ALS17; ALS17 (FORMERLY); amyotrophic lateral sclerosis 17; AMYOTROPHIC LATERAL SCLEROSIS 17 (FORMERLY); amyotrophic lateral sclerosis type 17; CHMP2B-RELATED
Parent terms: is a Frontotemporal Dementia and/or Amyotrophic Lateral Sclerosis
Evidence codes: ISO sequence orthology

Genes annotated directly (2):
- Chmp2b (charged multivesicular body protein 2B): ISO from OMIM; ISO from ClinVar PMID:16041373
- Jagn1 (jagunal vesicle mediated transporter 1): ISO from ClinVar PMID:25741868
